Organism: Homo sapiens
Source: Rat Genome Database disease ontology annotations
Evidence codes: IAGP association of genotype and phenotype

Genes annotated directly (1):
- KARS1 (lysyl-tRNA synthetase 1): IAGP from OMIM; IAGP from ClinVar PMID:23768514; IAGP from ClinVar PMID:24033266

Disease: autosomal recessive nonsyndromic deafness 89
An autosomal recessive nonsyndromic deafness that has material basis in mutation in the KARS gene on chromosome 16q23.
Identifier: DOID:0110534
Synonyms: AUTOSOMAL RECESSIVE NONSYNDROMIC HEARING LOSS 89; DEAFNESS, AUTOSOMAL RECESSIVE 89; DFNB89
Parent terms: is a autosomal recessive nonsyndromic deafness
